PMC6813882-NIHMS1526297-supplement-2.pdf-13-FOSL2 FOSL2
Homo sapiens, Enrichr library Rummagene transcription factors

Study: PMC6813882
Set type: gene sets mined from supplementary tables of open-access papers
Resource: https://rummagene.com/

Genes (32):
- FOXD4 (forkhead box D4)
- FOXD4L1 (forkhead box D4 like 1)
- FOXD4L3 (forkhead box D4 like 3)
- FOXD4L4 (forkhead box D4 like 4)
- FOXD4L5 (forkhead box D4 like 5)
- FOXD4L6 (forkhead box D4 like 6)
- FOXJ3 (forkhead box J3)
- FOXN4 (forkhead box N4)
- FRAS1 (Fraser extracellular matrix complex subunit 1)
- FRMPD4 (FERM and PDZ domain containing 4)
- FSHR (follicle stimulating hormone receptor)
- FSIP1 (fibrous sheath interacting protein 1)
- FTSJ3 (FtsJ RNA 2'-O-methyltransferase 3)
- FUBP1 (far upstream element binding protein 1)
- FUS (FUS DNA/RNA binding protein)
- GABARAP (GABA type A receptor-associated protein)
- GABRA4 (gamma-aminobutyric acid type A receptor subunit alpha4)
- GAD2 (glutamate decarboxylase 2)
- GALNT13 (polypeptide N-acetylgalactosaminyltransferase 13)
- GALNT6 (polypeptide N-acetylgalactosaminyltransferase 6)
- GARNL3 (GTPase activating Rap/RanGAP domain like 3)
- GART (phosphoribosylglycinamide formyltransferase, phosphoribosylglycinamide synthetase, phosphoribosylaminoimidazole synthetase)
- GATA2 (GATA binding protein 2)
- GATM (glycine amidinotransferase)
- GBA1 (glucosylceramidase beta 1)
- GCLM (glutamate-cysteine ligase modifier subunit)
- GCNT7 (glucosaminyl (N-acetyl) transferase family member 7)
- GDAP2 (ganglioside induced differentiation associated protein 2)
- GDPD2 (glycerophosphodiester phosphodiesterase domain containing 2)
- GEM (GTP binding protein overexpressed in skeletal muscle)
- GFPT1 (glutamine--fructose-6-phosphate transaminase 1)
- GIPR (gastric inhibitory polypeptide receptor)
